# collagen binding

Organism: Homo sapiens
Source: miEAA, miRPathDB GO Molecular function mature

microRNAs (8):
hsa-miR-143-3p hsa-miR-145-5p hsa-miR-182-5p hsa-miR-199a-3p hsa-miR-199a-5p hsa-miR-29b-3p hsa-miR-4799-5p hsa-miR-9-5p
